microRNA set: somatic stem cell division (GO:0048103)
Species: Mus musculus
Database: miEAA, GO Annotations indirect mature

microRNAs (70):
- mmu-miR-23a-3p
- mmu-miR-495-3p
- mmu-miR-466f-3p
- mmu-miR-335-3p
- mmu-miR-340-5p
- mmu-miR-669i
- mmu-miR-466l-5p
- mmu-miR-126a-3p
- mmu-miR-146b-5p
- mmu-miR-145a-5p
- mmu-miR-654-3p
- mmu-miR-199a-5p
- mmu-miR-200b-3p
- mmu-miR-3113-5p
- mmu-miR-466q
- mmu-miR-223-3p
- mmu-miR-141-3p
- mmu-miR-377-3p
- mmu-miR-669k-3p
- mmu-miR-1192
- mmu-miR-329-3p
- mmu-miR-742-3p
- mmu-miR-23b-3p
- mmu-miR-34a-3p
- mmu-miR-9-5p
- mmu-miR-26a-5p
- mmu-miR-669j
- mmu-miR-222-3p
- mmu-miR-511-3p
- mmu-miR-146a-5p
- mmu-let-7b-5p
- mmu-miR-380-3p
- mmu-miR-669c-3p
- mmu-miR-338-3p
- mmu-miR-16-5p
- mmu-miR-3082-5p
- mmu-miR-3089-5p
- mmu-miR-27a-3p
- mmu-miR-362-3p
- mmu-miR-1195
- mmu-miR-758-3p
- mmu-miR-804
- mmu-miR-149-5p
- mmu-miR-425-5p
- mmu-miR-615-5p
- mmu-miR-466i-5p
- mmu-miR-467f
- mmu-miR-3102-5p
- mmu-miR-466k
- mmu-miR-139-5p
- mmu-miR-448-3p
- mmu-miR-193b-3p
- mmu-miR-2136
- mmu-miR-7b-5p
- mmu-miR-342-3p
- mmu-miR-200c-3p
- mmu-miR-15a-5p
- mmu-miR-31-5p
- mmu-miR-206-3p
- mmu-miR-494-3p
- mmu-miR-3092-3p
- mmu-miR-146a-3p
- mmu-miR-466d-5p
- mmu-miR-669h-3p
- mmu-miR-675-3p
- mmu-miR-34a-5p
- mmu-miR-1a-3p
- mmu-miR-34c-5p
- mmu-miR-200a-3p
- mmu-miR-221-3p
